# Joubert syndrome 39

Organism: Homo sapiens
Source: GenCC gene-disease validity submissions

Genes (1):
- TMEM218 (transmembrane protein 218): strong (autosomal recessive, Labcorp Genetics (formerly Invitae)) PMID:25161209 PMID:33791682; strong (autosomal recessive, PanelApp Australia) PMID:25161209 PMID:33791682

Identifier: MONDO:0030454
